kinase binding (GO:0019900)
Caenorhabditis elegans, WormEnrichr library GO Molecular Function AutoRIF Predicted zscore

Set type: genes predicted for the term from their co-expression with genes already linked to it

Genes (200):
abts-3, adm-2, aex-3, ark-1, B0198.3, bam-2, bug-1, C29H12.6, C34F6.10, camt-1, cbp-1, ccb-1, cdh-1, cfi-1, che-12, che-3, ckr-2, cla-1, clip-1, cpna-5, daf-1, daf-19, daf-4, daf-5, dep-1,
dgk-1, dgk-3, dgk-5, DH11.5, dip-2, dkf-2, dlk-1, dmsr-1, dmsr-8, dnbp-1, dop-5, dpy-21, dyc-1, dyn-1, egl-10, egl-19, egl-2, egl-27, egl-30, egl-8, exc-7, F10E7.9, F21D12.3, F26F12.3, F28C1.3,
F28E10.1, F32B5.7, F33G12.6, F54C8.6, fln-2, fmil-1, frm-3, frm-7, gar-2, gbb-1, gfrl-1, gpa-7, gpb-1, gpcp-1, grk-1, H10E21.5, hda-4, hif-1, hlh-30, ilcr-1, inx-1, ist-1, jac-1, jip-1, jnk-1,
jph-1, K02A6.3, K05F1.6, K09F5.6, K10C3.4, kin-29, klp-4, kpc-1, let-526, lgc-39, lin-14, lin-17, lin-59, lst-6, M02E1.1, M03C11.1, madd-2, magi-1, max-1, mef-2, mfsd-6, mgl-3, mig-38, mig-39, miz-1,
mnk-1, mpz-1, mvk-1, nep-11, nep-26, nhl-3, nhr-1, nhr-4, nhr-88, nlr-1, nrx-1, olrn-1, pac-1, par-1, pde-1, pde-3, pde-4, pdfr-1, pef-1, pitp-1, pkc-1, plc-1, plx-1, plx-2, ptl-1,
ptp-1, ptp-3, qui-1, R04E5.8, rbc-1, rbf-1, rgs-6, rig-1, rig-3, rpm-1, sad-1, shn-1, sipa-1, slo-1, sma-9, smp-1, spc-1, spv-1, sup-37, syd-1, syg-1, T04C9.1, T12A7.2, T13H5.1, T28B11.1,
T28D6.4, tag-180, tax-6, ten-1, toe-4, tol-1, tom-1, tpa-1, trk-1, tub-2, twk-2, unc-1, unc-10, unc-103, unc-104, unc-13, unc-14, unc-16, unc-18, unc-2, unc-26, unc-33, unc-34, unc-36, unc-41,
unc-43, unc-44, unc-49, unc-53, unc-7, unc-70, unc-73, unc-79, unc-80, unc-9, unc-94, vab-1, vhp-1, W03G11.4, W06H8.6, wdfy-3, Y39G10AR.11, Y43F8C.3, Y54G2A.26, Y64G10A.7, Y97E10AR.1, zag-1, zfh-2, zfp-1, zoo-1
